# integrase

Organism: Homo sapiens
Source: Harmonizome dataset GeneRIF Biological Term Annotations
Set type: biological term
Association: gene-biological term associations from literature-supported statements describing functions of genes
Measurement: association by literature curation

Genes (25):
CCNA1, CDCA7L, CLTC, DAXX, FEN1, GEMIN2, HDAC1, HDGFL3, KAT2A, KMT2A, KPNA2, MAPK8, NFKB1, NUP153, PIN1, PSIP1, RAD18, SAP18, SMARCB1, SP100, TDP2, TNPO3, TRIM28, VWF, YY1
